Megaconial congenital muscular dystrophy
Homo sapiens, Orphanet rare diseases and associated genes

A rare, genetic, skeletal muscle disease characterized by an early-onset hypotonia, muscle weakness, global developmental delay with intellectual disability, and cardiomyopathy. Congenital structural heart defects and ichthyosiform cutaneous lesions have also been associated. Muscle biopsy shows characteristic enlarged mitochondria located at the periphery of muscle fibers.

Identifier: ORPHA:280671
Parent terms: is a Disorder of phospholipids, sphingolipids and fatty acids biosynthesis with skeletal muscle predominant involvement; is a Congenital muscular dystrophy

Associated genes (1):
- CHKB (choline kinase beta): disease-causing germline mutation(s), PMID:21665002 PMID:22782513
